Organism: Homo sapiens
Source: DisGeNET, all sources
Class: Finding

Score 0.1 to 0.3 (8):
H3-3A, PDHA1, SLC2A1, ADGRG1, NRXN1, KDM1A, CNTNAP2, PSAT1

Disease: Cerebral white matter hypoplasia
UMLS: C4022908
